Organism: Homo sapiens
Source: Harmonizome dataset GO Biological Process Annotations 2015
Set type: biological process

Genes (256):
ADA, ADCYAP1, ADM, AHR, AKR1C3, AKT1, ALKBH1, ALOX15B, AMH, ANG, ANKRD7, ANXA1, AR, ARID5B, ASB1, ASCL2, ASPM, ATRX, AXL, BAK1, BASP1, BAX, BCL2, BCL2L1, BCL2L11,
BIK, BIRC2, BIRC6, BMP15, BMP5, BMP6, BOK, BRCA2, CCDC182, CCN1, CCNF, CDKN1C, CDX2, CDX4, CEBPB, CHD7, CITED1, COL9A3, CSDE1, CTNNA1, CTNNB1, CUL7, DAZAP1, DCN, DHCR24,
DICER1, DLG1, DLX3, DMC1, DMRTA1, DNAAF11, DNAJC19, E2F7, E2F8, EGLN1, EIF2B2, EIF2B4, EIF2B5, EIF2S2, ERCC1, ESR1, ESR2, ESX1, ETNK2, ETV2, FANCA, FANCF, FANCG, FBXW8, FGF8,
FGF9, FGFR2, FKBP4, FOXC1, FOXF2, FOXL2, FSHR, FST, FSTL3, FZD5, GAB1, GATA1, GATA3, GATA4, GATA6, GDF7, GJB2, GJB3, HES1, HEY1, HEY2, HMGB2, HMGCS1, HOXA10, HOXA11,
HOXA13, HOXA9, HOXD13, HS6ST1, HSD17B2, HSD17B3, HSP90AB1, ICAM1, IDH1, IMMP2L, ING2, INHA, INHBA, INHBB, INSL3, INSL6, IRX5, JUNB, KDR, KIT, KITLG, KLHL10, KMT2B, LEP, LFNG,
LGR4, LHB, LHCGR, LHX1, LHX3, LHX4, LHX8, LHX9, MAMLD1, MAP2K1, MAP3K4, MAPK1, MAS1, MC2R, MEA1, MERTK, MET, MKKS, MMP14, MMP19, MSH2, MSH4, MYOCD, NANOG, NCOA1,
NCOA3, NCOA4, NCOA6, NDP, NFE2, NKX3-1, NOBOX, NODAL, NR0B1, NR2F2, NR5A1, NSDHL, NUPR1, OSR1, OVOL2, PATZ1, PBRM1, PCDH12, PCYT1B, PDGFRA, PHLDA2, PITX2, PKD1, PLAC1, PLCD1,
PLCD3, PLG, PPARG, PRDM1, PRDX3, PRDX4, PRKACG, PTK2, PTPN11, RAD21L1, RARA, RBMY1B, RBP4, RBPJ, RDH10, REC8, REN, RNASE10, RNF38, RPS6, RRM1, RTCB, RXFP2, RXRA, RXRB,
SALL1, SENP2, SERPINE2, SFRP1, SFRP2, SHH, SIX4, SOD1, SOHLH1, SOX15, SOX2, SOX8, SOX9, SPO11, SRC, SRD5A2, STAR, STOX2, STRA6, STRA8, TAF4, TBC1D20, TBX3, TCF21, TESC,
TEX11, TEX15, TFAP2C, TGFBR1, TIPARP, TLR3, TLR5, TMED2, TNFSF10, TSPY2, TSPY4, TSPY8, TYRO3, UBE3A, UTF1, VEGFA, VGF, VWF, WDR48, WNT2, WNT2B, WNT4, WNT5A, WNT7A, WNT9B,
WT1, YBX3, ZFAT, ZFP36L1, ZFP42, ZFPM2

Set: reproductive structure development
The reproductive developmental process whose specific outcome is the progression of structures that will be used in the process of creating new individuals from one or more parents, from their formation to the mature structures. (Gene Ontology, GO_0048608)
Link: http://amigo.geneontology.org/amigo/term/GO:0048608
